Regulon: AGL95 binding targets
Species: Arabidopsis thaliana
Database: Plant Cistrome DAP-seq (O'Malley et al. 2016)
Family: ND
Product: AGAMOUS-like 95
GEO sample: GSM1925608
Assay: DAP-seq on native, methylated leaf genomic DNA
Peaks: 799
Target rule: peak summit from 1,000 bp upstream to 200 bp downstream of the gene start

Genes with a peak near their start (253):
ABI1, ACT7, AT-HSFB2B, AT1G02813, AT1G02816, AT1G03070, AT1G03140, AT1G03150, AT1G04645, AT1G07330, AT1G07500, AT1G10330, AT1G13350, AT1G13850, AT1G14300, AT1G20430, AT1G22200, AT1G23160, AT1G26300, AT1G27090, AT1G32730, AT1G36230, AT1G36240, AT1G45545, AT1G53540,
AT1G59725, AT1G59860, AT1G59910, AT1G63660, AT1G66080, AT1G66090, AT1G67360, AT1G67365, AT1G67470, AT1G74240, AT1G74320, AT1G79870, AT2G01023, AT2G02750, AT2G06000, AT2G07687, AT2G08986, AT2G14880, AT2G18180, AT2G18970, AT2G19310, AT2G21120, AT2G23834, AT2G24410, AT2G24420,
AT2G24680, AT2G25330, AT2G27200, AT2G27580, AT2G28060, AT2G28570, AT2G29820, AT2G30615, AT2G34370, AT2G37220, AT2G40310, AT2G41415, AT2G46600, AT3G02500, AT3G04220, AT3G05327, AT3G05835, AT3G07090, AT3G08600, AT3G08960, AT3G09340, AT3G09440, AT3G11770, AT3G12460, AT3G13010,
AT3G13230, AT3G13410, AT3G13420, AT3G15909, AT3G17350, AT3G17850, AT3G18580, AT3G23910, AT3G24929, AT3G25550, AT3G26510, AT3G41761, AT3G41979, AT3G44190, AT3G45242, AT3G46390, AT3G47070, AT3G49720, AT3G50620, AT3G58820, AT3G60180, AT3G62260, AT4G00390, AT4G02550, AT4G02555,
AT4G10160, AT4G11211, AT4G12240, AT4G12405, AT4G14272, AT4G14290, AT4G14300, AT4G16008, AT4G16140, AT4G17250, AT4G17585, AT4G18450, AT4G21310, AT4G25550, AT4G29770, AT4G29980, AT4G37022, AT4G38760, AT4G39870, AT5G02385, AT5G02450, AT5G03460, AT5G04840, AT5G10690, AT5G10695,
AT5G10880, AT5G11140, AT5G14011, AT5G18340, AT5G18475, AT5G18970, AT5G23110, AT5G23480, AT5G23490, AT5G24080, AT5G35960, AT5G43660, AT5G44578, AT5G45472, AT5G46600, AT5G46610, AT5G47570, AT5G49200, AT5G49555, AT5G51370, AT5G51440, AT5G52901, AT5G54560, AT5G54700, AT5G55440,
AT5G55840, AT5G58530, AT5G60700, AT5G60963, AT5G60964, AT5G61190, AT5G61510, AT5G61990, AT5G63195, AT5G63200, AT5G64640, ATCSLB05, ATERDJ3A, ATN, bHLH38, BI1, bZIP58, CAD3, CDC48, CDC48B, CDS2, cpHsc70-1, cpHsc70-2, CPN10, Cpn60beta2,
CYP96A11, DAZ3, DDB1A, DIC3, DIP2, DPE2, ECT2, ENODL11, ENODL5, FER2, FER3, FER4, Fes1A, ftsh10, ftsh4, GAUT12, GLR2.7, GRIK1, GSTF7, HB-3, HDA05, Hop3, HSA32, HSC70-1, HSFA2,
HSFA7A, HSP101, HSP17.4, HSP60, HSP70, Hsp70-15, HSP81-2, IMS2, iPGAM2, KCS13, LATE, LHCB4.2, LIL3:2, LSM1B, MAC5A, MAC5B, MAP1D, MCM8, MEE49, MGT7, MIR156h, NAC2, PCNA1, PCNA2, PDE345,
PDX1.2, PHO1, PMDH2, PNM1, PRF3, PRP39, PTAC15, RABG3B, RER1B, RGTA2, RHL41, RNR1, ROPGEF12, RTFL4, SK18, SK19, SLAH2, SOL1, SS2, STP7, SYN1, TOM22-I, TPPC, TTL4, UBC2,
VIM1, VMA10, YAO
